Gene list: nuclear membrane
Species: Homo sapiens
Database: Harmonizome dataset GO Cellular Component Annotations 2025
Description: Either of the lipid bilayers that surround the nucleus and form the nuclear envelope; excludes the intermembrane space. (Gene Ontology, GO_0031965)
Link: http://amigo.geneontology.org/amigo/term/GO:0031965
Set type: cellular component
Association: gene-cellular component associations from curated gene annotations
Measurement: association by literature curation

Genes (240):
PHF20, SMPD4, ADRA1A, THAP7, XPO1, GHRHR, PML, APEH, DNAJC2, SYNE4, CDH5, LPIN1, TAF3, TRIM27, NOS1AP, RAB29, GRK5, TNRC18, TCHP, CCND2, NUP107, OSBPL7, LEMD3, SUN5, SUN2,
PCM1, NSMF, ALOX5, ARL6IP6, TMEM201, PRNP, RANBP2, LRIF1, ATP11B, MRPS14, NDC1, SULT1E1, DNAJB12, POM121, GCH1, ZNF354C, TMEM147, TENT4A, NUP98, MATR3, GUCY2D, SENP1, DHX37, IFT122, YEATS4,
AAAS, INPP4A, GATA6, LTC4S, SUMO1, OSBPL3, SIRT1, TM7SF2, LYPLA1, FAM209A, NUP133, TERB1, AEN, FZR1, NUP153, SYNE1, HABP4, GLE1, NUDT9, TNKS, EPC1, WTAP, TMEM38A, LMNA, PRICKLE1,
NRM, MYO6, PHF11, LRRK2, TBC1D20, ATP1B4, PTGS2, KIF5B, BRIP1, TMC6, GUCY2F, SCRN1, ITPR3, NR4A1, ZNF383, AKIRIN1, GTPBP4, CEP128, NRXN1, PKN1, ADRA1B, CNEP1R1, TMEM120B, PDE4D, IFI27,
AK9, TMX4, CLCA2, TOR1A, SLC5A1, CDK4, ITPRIP, RNF123, TMEM97, SPAST, ACKR2, SH3D19, GCHFR, RAP1GAP2, TMPO, PIK3C2B, NUP205, NUP35, MPL, MINDY3, HMGA1, DCTN5, MAD2L1BP, PLPP6, SLC16A3,
CPNE1, DYNC2I2, RNF6, POMZP3, DMPK, CLMN, PSEN1, GUCA1B, CENPV, CBX3, DUSP2, UGT2B28, GAPDH, SLC75A1, SPNS1, C9orf72, KLHDC2, DPY19L2, NLRP10, TMC8, SMOX, POM121C, BCL2, IPO5, OSBPL6,
ANKRD17, KLK6, SMAD1, LMNB1, MACO1, WDR3, ZBED1, KPNA4, ANXA4, GTF3C3, TMEM18, EMD, LMNB2, TPR, DNAJB2, SURF4, RBMX2, SUN1, PLRG1, MAJIN, NUP50, ZNF224, TMEM168, SCAI, DTX2,
UNC50, FAM209B, KPNB1, ATP5MF, TTC12, ALOX5AP, HACD3, TMEM43, ZNF547, SMAD3, REPIN1, TXLNG, SDCBP, DHCR7, UTP18, NUP155, RTEL1, SYNE3, TMEM53, SLC30A1, ENO1, HOXA7, NUP93, LEMD2, KASH5,
MRGPRF, CASC3, PSEN2, MRPS23, TERB2, PHF8, BUB1B-PAK6, NUP42, CREB3L4, KPNA2, NUP62, DUX4, SEPHS1, RANGAP1, MINDY4, PUM2, LBR, MLXIPL, SH3BGRL2, MCM3AP, ZBTB1, CTDNEP1, SYNE2, RETSAT, C6orf89,
HPN, ITGB4, RB1CC1, MX1, CEMIP, ZC3HC1, NUTF2, EPHA3, DISP3, MYORG, TOR1AIP1, SPATA46, TMEM38B, AHCTF1, CUEDC2
